Human Inh L5-6 LAMP5 CRABP1
Homo sapiens, Enrichr library Allen Brain Atlas 10x scRNA 2021

Set type: marker genes of a cell type
Resource: https://portal.brain-map.org/

Up-regulated or higher (70):
BTBD8 CA1 CA13 CCDC144A CCDC144BP CD99L2 CEPT1 CFAP43 CHCHD6 CHST9 COL18A1 COL4A1 COL4A2 CTXND1 CYP2R1 DENND2B EEF1DP3 EXOSC10 FAM174A FGF13 GABRD GLT8D2 HAPLN1 HDDC2 HMGN1
HOMER2 ID2 IGSF11 IL6ST ITGB1 ITM2C JADE3 KCTD6 KIRREL1 KITLG LOC101930053 LOC105369470 LOC105375382 LOC105376541 LTBP1 MFHAS1 MKNK1 MTMR6 MXRA7 MYRFL NMT2 PDSS1 PLEKHO1 PMEPA1 POLA1
PPARG RAD21 RARS2 SAP130 SEC14L1 SERTM1 SLC6A1-AS1 SLC7A8 SLC9A7 SRP14 TAF5L TMEM164 TMEM64 TMEM74B TSPYL2 TTC27 UBTD2 USP32P1 ZNF430 ZNF770

Down-regulated or lower (40):
- AGAP1 (ArfGAP with GTPase domain, ankyrin repeat and PH domain 1)
- ANKRD34C-AS1 (ANKRD34C antisense RNA 1)
- ANO4 (anoctamin 4)
- ASXL3 (ASXL transcriptional regulator 3)
- BASP1 (brain abundant membrane attached signal protein 1)
- CACNA2D3 (calcium voltage-gated channel auxiliary subunit alpha2delta 3)
- CAMK4 (calcium/calmodulin dependent protein kinase IV)
- CDH18 (cadherin 18)
- CDH9 (cadherin 9)
- CHRM3 (cholinergic receptor muscarinic 3)
- CNKSR2 (connector enhancer of kinase suppressor of Ras 2)
- DLC1 (DLC1 Rho GTPase activating protein)
- DLG1 (discs large MAGUK scaffold protein 1)
- DOCK4 (dedicator of cytokinesis 4)
- EFNA5 (ephrin A5)
- ENTREP2 (endosomal transmembrane epsin interactor 2)
- EPHA7 (EPH receptor A7)
- EXOC6 (exocyst complex component 6)
- FHOD3 (formin homology 2 domain containing 3)
- FRMD5 (FERM domain containing 5)
- GABRA2 (gamma-aminobutyric acid type A receptor subunit alpha2)
- HECW1 (HECT, C2 and WW domain containing E3 ubiquitin protein ligase 1)
- INPP4B (inositol polyphosphate-4-phosphatase type II B)
- KCNQ5 (potassium voltage-gated channel subfamily Q member 5)
- KIAA1217 (KIAA1217)
- KLF12 (KLF transcription factor 12)
- LDLRAD4 (low density lipoprotein receptor class A domain containing 4)
- MMP16 (matrix metallopeptidase 16)
- NIN (ninein)
- NKAIN2 (sodium/potassium transporting ATPase interacting 2)
- PARP8 (poly(ADP-ribose) polymerase family member 8)
- SATB1 (SATB homeobox 1)
- SEZ6L (seizure related 6 homolog like)
- SHTN1 (shootin 1)
- SORBS2 (sorbin and SH3 domain containing 2)
- SPOCK3 (SPARC (osteonectin), cwcv and kazal like domains proteoglycan 3)
- TENM2 (teneurin transmembrane protein 2)
- TNIK (TRAF2 and NCK interacting kinase)
- TRIM9 (tripartite motif containing 9)
- ZNF804A (zinc finger protein 804A)
